Organism: Canis lupus familiaris
Source: Gene Ontology annotations
Aspect: molecular function
Evidence codes: IBA biological aspect of ancestor; IEA electronic annotation

Genes annotated directly (1):
- LIPT2: enables, IEA; IBA

GO term: lipoyl(octanoyl) transferase activity
Catalysis of the reaction: L-lysyl-[protein] + octanoyl-[ACP] = H+ + holo-[ACP] + N6-octanoyl-L-lysyl-[protein].
Identifier: GO:0033819
Synonyms: lipoate/octanoate transferase activity; lipoyl (octanoyl)-acyl carrier protein:protein transferase activity; lipoyl (octanoyl)-acyl-carrier-protein-protein N-lipoyltransferase activity; octanoyl-acyl carrier protein-protein N-octanoyltransferase activity; octanoyl-acyl-carrier-protein-protein N-octanoyltransferase activity; octanoyl-acyl-carrier-protein:protein N-octanoyltransferase activity
Parent terms: is a acyltransferase activity, transferring groups other than amino-acyl groups; is a catalytic activity, acting on a protein
